ZNF707 (Homo sapiens): relations recorded in curated interaction databases

ZNF707 interacts with BRCA2 (BioGRID) [PMID 27433848]; C1QBP (IntAct/BioGRID) [PMID 26186194, 28514442, 33961781]; CASP8 (BioGRID) [PMID 32296183]; CCNDBP1 (IntAct/BioGRID) [PMID 25416956, 31515488, 32296183]; CENPB (IntAct/BioGRID) [PMID 26186194, 28514442, 33961781]; CHD8 (IntAct/BioGRID) [PMID 26496610]; CSNK2A1 (IntAct/BioGRID) [PMID 26186194, 28514442]; DAP3 (IntAct/BioGRID) [PMID 26186194, 28514442]; DCAF1 (BioGRID) [PMID 26186194]; DHX57 (BioGRID) [PMID 26186194]; ERBIN (BioGRID) [PMID 33961781]; FBLN1 (BioGRID) [PMID 33961781]; FRAS1 (BioGRID) [PMID 33961781]; GGPS1 (BioGRID) [PMID 33961781]; H2AC21 (BioGRID) [PMID 26186194]; HECW1 (BioGRID) [PMID 33961781]; HOXA5 (BioGRID) [PMID 26186194]; KRTAP10-5 (IntAct/BioGRID) [PMID 25416956]; KRTAP10-7 (IntAct/BioGRID) [PMID 25416956]; LLGL2 (IntAct/BioGRID) [PMID 26496610]; LRP4 (BioGRID) [PMID 33961781]; LRRC1 (BioGRID) [PMID 33961781]; LTBP2 (BioGRID) [PMID 33961781]; LTBP4 (IntAct/BioGRID) [PMID 26186194, 28514442, 33961781]; MDFI (IntAct/BioGRID/HPRD) [PMID 10688190, 16189514, 19447967, 32296183].
ZNF707 interacts with MDM2 (BioGRID) [PMID 33961781]; MRPS10 (IntAct/BioGRID) [PMID 26186194, 28514442, 33961781]; MRPS11 (BioGRID) [PMID 26186194]; MRPS18C (IntAct/BioGRID) [PMID 26186194, 28514442, 33961781]; MRPS2 (BioGRID) [PMID 26186194]; MRPS22 (BioGRID) [PMID 26186194]; MRPS23 (BioGRID) [PMID 26186194]; MRPS24 (BioGRID) [PMID 26186194, 33961781]; MRPS25 (BioGRID) [PMID 26186194]; MRPS26 (IntAct/BioGRID) [PMID 26186194, 28514442, 33961781]; MRPS27 (BioGRID) [PMID 26186194]; MRPS31 (IntAct/BioGRID) [PMID 26186194, 28514442, 33961781]; MRPS33 (BioGRID) [PMID 26186194]; MRPS34 (BioGRID) [PMID 26186194]; MRPS35 (IntAct/BioGRID) [PMID 28514442]; MRPS5 (BioGRID) [PMID 26186194]; MRPS7 (IntAct/BioGRID) [PMID 26186194, 28514442, 33961781]; MRPS9 (IntAct/BioGRID) [PMID 26186194, 28514442, 33961781]; NDEL1 (IntAct/BioGRID) [PMID 32296183]; NKTR (IntAct/BioGRID) [PMID 26186194, 28514442, 33961781]; NOTCH1 (BioGRID) [PMID 33961781]; NOTCH2 (BioGRID) [PMID 33961781]; NOTCH3 (BioGRID) [PMID 33961781]; NRDC (IntAct/BioGRID) [PMID 26186194, 28514442, 33961781]; PARP2 (BioGRID) [PMID 33961781].
ZNF707 interacts with PRKAR2B (IntAct/BioGRID) [PMID 26186194, 28514442, 33961781]; PTCD3 (IntAct/BioGRID) [PMID 26186194, 28514442]; RALBP1 (IntAct/BioGRID) [PMID 25416956, 32296183]; RBAK (IntAct/BioGRID) [PMID 26186194, 28514442, 33961781]; RNF4 (BioGRID) [PMID 29180619]; RPL10A (IntAct/BioGRID) [PMID 26186194, 28514442]; RPL15 (BioGRID) [PMID 26186194]; RPL5 (IntAct/BioGRID) [PMID 26186194, 28514442, 33961781]; SIRT1 (IntAct/BioGRID) [PMID 28514442]; SORL1 (BioGRID) [PMID 33961781]; STX1A (IntAct/BioGRID) [PMID 32296183]; TOR2A (IntAct/BioGRID) [PMID 26186194, 28514442, 33961781]; TRIM26 (IntAct/BioGRID) [PMID 26186194, 28514442, 33961781]; TRIM28 (IntAct/BioGRID) [PMID 26186194, 28514442, 33961781]; TRIM39 (IntAct/BioGRID) [PMID 26186194, 28514442, 33961781]; UBE2O (IntAct/BioGRID) [PMID 26186194, 28514442, 33961781, 34921745]; USP34 (IntAct/BioGRID) [PMID 26186194, 28514442, 33961781]; ZMYM6 (IntAct/BioGRID) [PMID 26186194, 28514442]; ZNF273 (IntAct/BioGRID) [PMID 26186194, 28514442, 33961781]; ZNF316 (IntAct/BioGRID) [PMID 26186194, 28514442, 33961781]; ZNF324 (IntAct/BioGRID) [PMID 26186194, 28514442, 33961781]; ZNF445 (IntAct/BioGRID) [PMID 26186194, 28514442, 33961781]; ZNF579 (IntAct/BioGRID) [PMID 26186194, 28514442, 33961781]; ZNF689 (IntAct/BioGRID) [PMID 26186194, 28514442]; ZNF696 (BioGRID) [PMID 26186194].
ZNF707 interacts with ZNF747 (IntAct/BioGRID) [PMID 26186194, 28514442, 33961781]; ZNF783 (BioGRID) [PMID 26186194]; ZNF92 (IntAct/BioGRID) [PMID 26186194, 28514442, 33961781].